Organism: Homo sapiens
Source: Harmonizome dataset DISEASES Text-mining Gene-Disease Association Evidence Scores 2025
Set type: disease
Association: gene-disease associations from automated text-mining of biomedical literature
Measurement: association by text-mining

Genes (545):
SHH, ZIC2, SIX3, CDON, GLI2, TGIF1, PTCH1, SMO, DISP1, GLI3, GLI1, GAS1, HESX1, IHH, LHX4, ESX1, DHCR7, OTX2, ZIC1, LHX3, PROP1, SUFU, TGIF2, FGF8, SOX3,
CHRD, NODAL, KIF7, POU1F1, LRP2, HHAT, BOC, PAX6, DHH, BMP4, HHIP, PTCH2, FOXH1, ZIC5, ZIC3, SCUBE2, KIF3A, SIX6, ARL13B, FOXG1, VAX1, TMEM216, TCTN1, FOXA2, IFT88,
CHD7, NKX2-2, FGFR1, LMBR1, TCTN2, STIL, TCTN3, PROKR2, IFT172, NKX2-1, MNX1, GPR161, DLX2, CC2D2A, SOX2, TMEM67, MSX1, FGF10, PGAP1, OFD1, PITX2, HYLS1, NOG, TRAPPC10, CNOT1,
VANGL2, STAG2, EMX1, LHX2, FGF17, ISL1, EMX2, SIX2, PAX9, PAX2, HOXD13, TBX1, FGF4, VAX2, FGF18, PIGN, SIX4, FGF20, FGF3, MOSMO, FGF5, TMEM161B, TGFB1, KIAA0586, TWSG1,
GBX2, RPGRIP1L, FGF22, FGF16, FGF6, SIX1, FGF9, EAPP, CTNNB1, FOXL2, TULP3, TTC21B, ALX4, FGF7, POMC, MKS1, OLIG2, PRCP, MSX2, WNT8B, SOX9, NOSIP, CEP164, PRDM15, WNT1,
BMPR1A, WDR62, TCOF1, RAB23, CNTLN, SMIM23, RAD21, BMP7, CALB2, PITX1, DYNC2H1, ZIC4, CEP290, CYP26A1, NKX6-2, VSX2, NPAS3, DLL1, PCNT, TBX19, GSX2, EVC2, EYA1, LHX5, B9D1,
ZP2, LHX6, FGFR2, ZBTB14, NKX6-1, IRF6, ARX, AVP, DLX5, SMC1A, PAX3, RNF32, AHI1, NES, RELN, KATNB1, HS6ST1, SMC3, PRKACA, PRKACG, TUBA1A, PRKACB, DLX1, CEP41, RTTN,
WNT5A, NEUROG2, L1CAM, CDK5RAP2, PABPN1, SATB2, RUNX2, SMAD2, COL2A1, HOXA13, ALX3, HTR5A, CPLANE1, BMPR1B, NIPBL, ALX1, CFC1, GNRH1, TBC1D32, FOXF1, HOXA2, ANOS1, CDC42, EOMES, BMP2,
ASPM, PRRX1, PPP1R12A, TBX22, ASCL1, GLI4, CTBP1, VANGL1, STRA6, GHRHR, PORCN, FOXC1, NDE1, INPP5E, EN2, EYA4, NPHP1, SMCHD1, DCHS1, BMP5, IFT140, CELSR1, EVC, OTX1, ACVR2A,
BARX1, SIX5, B9D2, CUBN, C2CD3, CSTB, FOXP2, BBS4, FEZF1, KMT2D, NEUROG1, OR1F1, SNX6, TIGD7, TMEM231, TMPPE, SAP18, BBS1, STK36, SASS6, FUZ, HINFP, SOX10, LHX1, IL17RD,
PAX7, RBP2, CEP63, POMT1, DKK1, PPP2R3C, TSHB, MAB21L2, TBR1, BBS2, SRY, NPC1, TRH, FLNA, FOXB1, HES5, ALDH1A2, WNT3A, GRK2, IFT80, GPC5, OR14J1, KIF27, IFT20, OTP,
AXIN2, TBX3, PDGFRA, ALG10B, ULK3, GHRH, DYRK1A, KNCN, SALL1, TMEM237, GAPDH, WDR19, FBXW11, AMN, FEZF2, NSMF, CCP110, RHOA, KATNAL2, FGFR3, WNT4, TBX6, VENTX, EFCAB7, L3MBTL4,
PHC3, TBX2, IGF1, SEMA3A, KATNBL1, NR2F1, MYOM1, IFT57, POMGNT2, SHOX, CEP83, FOXD3, SIM1, PRL, ADCY3, DCX, LRP6, GREM2, CDH17, RAB8A, GDF1, ZNF526, FLRT3, WDR11, PAPPA,
CALB1, H3C13, SMAD6, H3C12, HAND2, NR2F2, OTUD4, SEMA3E, ACVR1, LRP5, H3-5, H3-4, PVALB, POLR1D, ZNF200, MYC, PRICKLE1, ARNT2, BBS7, ROBO2, POMT2, NKX2-5, DVL1, H3-3B, MTOR,
INVS, XKR9, WNT9B, FAT2, PHOX2B, SSTR3, GSK3B, TBX4, AKAIN1, IFT27, CHAMP1, FOXD1, FAT1, TFAP2A, IFT52, SP8, TACR3, EGF, TP53, TCF7L1, LRRC45, GPSM2, FGF2, GPC6, FOXE1,
CNOT10, NEK1, OLIG1, AKT1, FREM1, CEP135, CCDC141, CRKL, SCLT1, SST, CCND1, DMXL2, TBX5, RALGAPA1, TTBK2, KIF3B, NUMBL, ZNF205, ZNF263, GATA4, CEP89, RBPJ, WAPL, FOXJ1, DYNC2LI1,
CHMP1A, RFX4, GREM1, SCRIB, NUMB, MYCN, ARFGEF2, TUBB3, SMAD3, DBX1, SOX1, SPRY2, POMGNT1, IGSF1, FGF13, ULK4, PIK3CA, NR0B1, ERMARD, MECP2, FMR1, FST, MTHFSD, PAFAH1B1, INS,
CELSR2, LGALS4, GRHL3, WDR26, EVI5L, BCL11B, UROD, CTCF, NDST1, FRAS1, RHO, OCRL, SPOP, EBP, NTN1, COL4A1, DGCR2, SPRY4, TXNDC15, PTK7, ZNF862, ZNF708, PGAP2, KISS1R, RND2,
NEUROD1, NR5A1, RARA, LSS, TMEM161A, ADGRG1, LDLR, CEP152, TET1, FOXC2, MCHR1, POU3F2, DMBX1, WNT11, FBF1, SMAD9, DNAH11, TRAPPC9, CCDC88C, LAMA1, NANOG, POU4F2, DZIP1, ROBO1, SEMA4G,
RNF216, PHC1, TUBB2B, GFAP, BBS9, ARHGEF7, LHX8, RFX1, LEFTY2, VIPR2, PIK3CD, POU5F1, NPY, FOXI1, PIK3CB, KDM6A, TP63, CSNK1A1, DHCR24, TGIF2LY, PIK3CG, CCND2, GPC1, IRX3, GATA2,
ZSCAN10, CASQ1, UBTD2, TOGARAM1, HES3, AXIN1, MEIS1, TMEM138, HMGCR, WNT7A, DSCAM, CREBBP, SKIL, IGFBP3, ISL2, ACVR2B, DCHS2, WDR81, SMOC1, LEF1, SF3B4, FJX1, IRX6, SMAD4, HMGXB3,
SC5D, GNRHR, CUX1, NALCN, EFNB2, ARRB2, LRP8, MAML1, ZSWIM6, CYP26B1, EPHA1, ACTB, ARHGAP28, MAF, HNF4A, FKRP, NOTCH2NLB, AUTS2, CLUL1, FN1

Gene set: Holoprosencephaly
A congenital nervous system abnormality characterized by failed or incomplete separation of the forebrain early in gestation; it is accompanied by a spectrum of characteristic craniofacial anomalies. (Human Disease Ontology, DOID_4621)
